thrombocytosis
Mus musculus, Alliance of Genome Resources disease annotations

A blood platelet disease that is characterized by the presence of high platelet counts in the blood.

Identifier: DOID:2228
Synonyms: thrombocythaemia; thrombocythemia; thrombocythemias; thrombocytoses
Parent terms: is a myeloid neoplasm; is a blood platelet disease
Child terms with annotated genes: essential thrombocythemia (11)
Evidence codes: IEA electronic annotation

Associated genes (6):
- Il1b (interleukin 1 beta): implicated via orthology, IEA based on IL1B (Hsa)
- Mpl (Mpl proto-oncogene, thrombopoietin receptor): implicated via orthology, IEA based on MPL (Hsa)
- Jak2 (Janus kinase 2): implicated via orthology, IEA based on JAK2 (Hsa), Jak2 (Rno)
- Cpb2 (carboxypeptidase B2): marker via orthology, IEA based on CPB2 (Hsa)
- Calr (calreticulin): implicated via orthology, IEA based on CALR (Hsa)
- Thpo (thrombopoietin): implicated via orthology, IEA based on THPO (Hsa)

Further genes annotated to more specific terms (7):
- Vwf (Von Willebrand factor)
- Vcam1 (vascular cell adhesion molecule 1)
- Cd36 (CD36 molecule)
- Sh2b3 (SH2B adaptor protein 3)
- Elane (elastase, neutrophil expressed)
- Cd40lg (CD40 ligand)
- Myb (Myb proto-oncogene, transcription factor)
